GO term: positive regulation of cell cycle G2/M phase transition
Species: Nakaseomyces glabratus CBS 138
Database: Gene Ontology annotations
Description: Any signaling pathway that activates or increases the activity of a cell cycle cyclin-dependent protein kinase to modulate the switch from G2 phase to M phase of the cell cycle.
Identifier: GO:1902751
Synonyms: up regulation of cell cycle G2/M phase transition; up-regulation of cell cycle G2/M phase transition; upregulation of cell cycle G2/M phase transition
Parent terms: is a positive regulation of cell cycle phase transition; is a regulation of cell cycle G2/M phase transition
Regulates: positively regulates cell cycle G2/M phase transition
Child terms with annotated genes: positive regulation of G2/M transition of mitotic cell cycle (8)
Aspect: biological process
Evidence codes: IEA electronic annotation

Genes annotated directly (1):
- CAGL0F05973g: acts upstream of or within, IEA

Further genes annotated to more specific terms (8):
- CAGL0D04620g
- CAGL0E05720g
- CAGL0I04422g
- CAGL0J11638g
- RIM15 (protein kinase RIM15)
- CAGL0J03872g
- CAGL0G03047g
- HOG1 (mitogen-activated protein kinase HOG1)
